GOCC_GID_COMPLEX
Homo sapiens, MSigDB 2026.2.Hs, GO cellular component

GID complex

Exact source: GO:0034657

Members (11):
- ARMC8 (armadillo repeat containing 8)
- GID4 (GID complex subunit 4 homolog)
- GID8 (GID complex subunit 8 homolog)
- MAEA (macrophage erythroblast attacher, E3 ubiquitin ligase)
- MKLN1 (muskelin 1)
- RANBP10 (RAN binding protein 10)
- RANBP9 (RAN binding protein 9)
- RMND5A (required for meiotic nuclear division 5 homolog A)
- RMND5B (required for meiotic nuclear division 5 homolog B)
- WDR26 (WD repeat domain 26)
- YPEL5 (yippee like 5)
